Organism: Homo sapiens
Source: Enrichr library PFOCR Pathways 2023
Set type: genes read from a pathway figure of a published paper
Resource: https://pfocr.wikipathways.org/

Genes (14):
- CASP3 (caspase 3)
- CASP7 (caspase 7)
- CST2 (cystatin SA)
- FADD (Fas associated via death domain)
- FOS (Fos proto-oncogene, AP-1 transcription factor subunit)
- IL6 (interleukin 6)
- ITCH (itchy E3 ubiquitin protein ligase)
- JUN (Jun proto-oncogene, AP-1 transcription factor subunit)
- MLKL (mixed lineage kinase domain like pseudokinase)
- NOD2 (nucleotide binding oligomerization domain containing 2)
- SELE (selectin E)
- TNF (tumor necrosis factor)
- TRAF2 (TNF receptor associated factor 2)
- TRAF3 (TNF receptor associated factor 3)

Set: PMC5780146 F5
Study: PMC5780146
